Transcription factor: GLYR1 (glyoxylate reductase 1 homolog)
Species: Homo sapiens
Database: ChEA3, ARCHS4 co-expression library
Content: the 300 genes whose expression follows the factor's most closely across public RNA-seq samples

Co-expressed genes (300):
U2AF2, PRRC2A, PBX2, ATXN7L3, UPF1, UBTF, ACIN1, HNRNPUL1, HNRNPL, PRPF19, BAG6, HIRA, TAOK2, NOP9, NACC1, PPP6R1, SUPT6H, GANAB, ARF3, DAZAP1, KDM5C, SRRM2, HDGF, EEF2, INPPL1,
ZC3H7B, PRKCSH, MINK1, EIF4G1, NMTRS-TGA3-1, IGHD1-1, IGHD1-14, IGHD1-20, IGHD1-26, IGHD1-7, IGHD1OR15-1A, IGHD1OR15-1B, IGHD2-21, IGHD4-11, IGHD4-17, IGHD4-23, IGHD4-4, IGHD4OR15-4A, IGHD4OR15-4B, IGHD5-12, IGHD5-18, IGHD5-24, IGHD5-5, IGHD5OR15-5A, IGHD5OR15-5B,
IGHD6-13, IGHD6-19, IGHD6-25, IGHD6-6, IGHD7-27, IGHVIII-22-2, TRBD1, TRDD1, TRDD2, TRDD3, TRIM60P10Y, ELOCP4, BLTP2, IGHD3OR15-3A, IGHD3OR15-3B, GNB1, LMNB1, SMG5, RCC2, ELOCP13, TSPY21P, KRTAP5-14P, YWHAEP2, CPSF7, SF1,
SREBF2, TSPY16P, HNRNPUL2, SNRNP70, MTND3P3, SF3A1, IGHD2OR15-2A, IGHD2OR15-2B, FUS, HNRNPUL2-BSCL2, ILF3, PPP1R9B, TRIM28, ELOCP9, CDY8P, ISY1-RAB43, TAF15, TRAF7, FBXL19, RAB35, MAZ, DNM2, AKT1, CARM1, MTND3P20,
APH1A, GCN1, NEURL4, MTA2, NFE2L1, ANKRD52, GTF3C1, PRR12, HCFC1, CCAR2, CIC, SZRD1, PRPF8, SH3BP5L, SEC16A, MOGS, RAVER1, CSNK1G2, YBX1, STRN4, INTS1, FBRS, ZNF512B, IGKV2D-36, DCAF15,
LARP1, CLUH, UBA1, PCNX3, FAM168B, NELFB, HNRNPAB, ANAPC2, SCAF1, TMEM259, ATXN2L, SSRP1, LENG8, POM121, PTPA, RAD23B, ELOCP10, ELOCP34, LSM14B, ERF, ZNF598, INCENP, SBF1, SRRT, ANP32A,
MARK2, LDB1, CRIPTOP1, SYMPK, GATAD2A, USP19, WDTC1, HNRNPA3, LASP1, VARS1, USP9YP24, ZNF664, PRKACA, USP5, LMNB2, CHMP4B, MTA1, SKI, BRK1P2, REXO1, PRRC2B, GSK3A, ZMIZ2, CDC42BPB, PSMD3,
GRK2, SRCAP, SMARCD2, GNB2, PLCG1, KMT2D, DYNLL2, WDR82, MLEC, SEPTIN9, CHERP, RNF40, ZDHHC5, ARHGEF2, REPIN1, ZBTB7B, FAM120A, IGHVII-67-1, SART1, SP1, NUCB1, CIZ1, CHD4, CPSF1, CMTR1,
DNAJC5, KPNB1, TLN1, HNRNPK, ARHGDIA, SCRIB, PES1, BTBD2, MFN2, ATN1, DLST, ARHGEF11, HYOU1, MLLT1, PPP1R12C, RAPGEF1, TCF3, TNPO2, UBE2V1P7, ADD1, ACTR2, SND1, HNRNPM, ZNF865, PTPN23,
SNRNP200, ELOCP17, TFE3, PKN1, ABL1, KMT2B, GIGYF1, ERGIC1, CNOT3, DGCR2, AP2B1, TRRAP, MYH9, DDX42, SYNGAP1, ATP1A1, CENPB, RBMY2UP, PNPLA6, LRRC59, NUP210, PIEZO1, AP3D1, KLF16, STK11,
YWHAG, DDX23, RAB5C, HNRNPU, CAPN15, KLF13, PPP3R1, SLC39A7, CHD3, PLXNB2, GNAI2, DDB1, ARFGAP1, SENP3, NDOR1, TLE5, TKT, TBC1D9B, CLASRP, TTLL12, PLCB3, EHBP1L1, CLCN7, TMEM63B, EIF3C,
RAB1B, WDR1, MGAT4B, PHRF1, PIP5K1C, INO80E, FBRSL1, SF3B2, UBQLN4, LAMP1, MID1IP1, KIFC1, SETD1A, PGAP6, GRINA, NCOR2, SF3A2, FLII, ACTN4, SMG7, CALM3, JPT2, HDLBP, RNF44, CAPNS1
